Organism: Homo sapiens
Source: miEAA, NPInter mature

microRNAs (3):
hsa-miR-485-3p hsa-miR-6884-5p hsa-miR-4283

microRNA set: HS6ST3
